Organism: Bos taurus
Source: Gene Ontology annotations
Aspect: biological process
Evidence codes: IBA biological aspect of ancestor; IEA electronic annotation; ISS sequence or structural similarity

Genes annotated directly (5):
- IFNAR1 (interferon alpha and beta receptor subunit 1): involved in, IEA
- PIGU (phosphatidylinositol glycan anchor biosynthesis class U): involved in, IEA
- HES1 (hes family bHLH transcription factor 1): involved in, IEA; ISS
- MST1 (macrophage stimulating 1): involved in, IBA
- RAC1 (Rac family small GTPase 1): involved in, IEA

Further genes annotated to more specific terms (34):
BCL3, CAMK2A, CISH, CSF2RA, CSH2, CYP1B1, EP300, F2R, GH1, GHR, IL10, IL10RA, IL10RB, IL26, IL5, IL6, IL7R, KIT, LEP, NF2, NOTCH1, PIAS1, PRL, PRP1, PRP2,
PRP3, PRP4, PTPRC, SH2B3, SOCS1, SOCS2, SOCS3, USP1, WDR48

GO term: regulation of receptor signaling pathway via JAK-STAT
Any process that modulates the frequency, rate or extent of receptor signaling via JAK-STAT.
Identifier: GO:0046425
Parent terms: is a regulation of receptor signaling pathway via STAT
Regulates: regulates cell surface receptor signaling pathway via JAK-STAT
Child terms with annotated genes: negative regulation of receptor signaling pathway via JAK-STAT (9); positive regulation of receptor signaling pathway via JAK-STAT (26)
